euthyroid
Homo sapiens, Harmonizome dataset GeneRIF Biological Term Annotations

Set type: biological term
Association: gene-biological term associations from literature-supported statements describing functions of genes
Measurement: association by literature curation

Genes (14):
RORC CGA MBL2 CST3 SLC5A5 IGFBP1 IGF2 IGFBP2 IL2RA THRA LEP IGF1 IGFBP3 DIO2
